# negative regulation of feeding behavior

Organism: Canis lupus familiaris
Source: Gene Ontology annotations
Aspect: biological process
Evidence codes: IEA electronic annotation

Any process that stops, prevents or reduces the frequency, rate or extent of feeding behavior.

Genes annotated directly (2):
- UCN (urocortin): involved in, IEA
- INS (insulin): involved in, IEA

Further genes annotated to more specific terms (2):
NPY2R, PYY

Identifier: GO:2000252
Synonyms: negative regulation of behavioral response to food; negative regulation of behavioural response to food; negative regulation of feeding behaviour
Parent terms: is a negative regulation of behavior; is a regulation of feeding behavior
Regulates: negatively regulates feeding behavior
Child terms with annotated genes: negative regulation of eating behavior (2)
